Organism: Homo sapiens
Source: Enrichr library Enrichr Users Contributed Lists 2020
Set type: gene lists contributed by users
Resource: https://maayanlab.cloud/Enrichr

Genes (662):
AASDH, ABCA12, ABCC12, ABCG1, ACAD8, ACSM1, ACTR6, ADGRF1, ADGRG6, ADRA1B, ADTRP, AFF3, AGR2, AGR3, AHR, AKAP10, AKAP6, AKIRIN1, AKIRIN2, ALAS1, AMDHD1, AMIGO2, AMN1, ANGPTL2, ANKRD28,
ANXA6, AP1G1, AP2S1, AP5Z1, APPL2, AQP7, AQP7B, AQP7P3, ARFIP1, ARHGAP35, ARHGAP40, ARHGAP42, ARHGEF1, ARHGEF28, ARID3A, ARID5B, ARSG, ASAP1, ASB1, ATP11B, ATP6V1D, ATP6V1G3, ATXN7L1, AXDND1, AXIN2,
B3GNT5, BAHCC1, BANF2, BATF3, BAZ2A, BCAS1, BCAS3, BFSP1, BHLHE40, BICRA, BLVRA, BMP4, BMPR1B, BTD, CA8, CAB39, CABP2, CACNA1D, CADM1, CALML5, CAMLG, CAPN2, CARTPT, CASTOR1, CAT,
CBFA2T2, CBX4, CCDC190, CCL1, CCL28, CCND1, CCNF, CCNG2, CCSER2, CCT6B, CD3E, CD55, CDC20B, CDC42BPA, CDCA7L, CDH18, CDK5RAP1, CDK5RAP2, CDYL2, CEMIP, CENPF, CFAP126, CFAP54, CHAC1, CHD6,
CHRNA2, CHRNA9, CIB4, CITED2, CLPP, CNP, CNST, CNTD1, COL2A1, COL5A2, COPRS, CORO2A, COX7A2L, CPA6, CRAMP1, CREB3L1, CRIM1, CRISP3, CSF3R, CSRP1, CSRP2, CTBP2, CTDP1, CTNNBL1, CTNND1,
CTSF, CUEDC1, CYFIP2, CYP24A1, CYP7A1, CYTH3, CYTL1, DACH1, DCLK2, DCP2, DDX31, DENND3, DHCR24, DHX15, DLG2, DNAJC5B, DNASE1, DNPEP, DOCK9, DPM2, DPYS, DRAM1, DRC3, DST, DTD2,
DUSP10, DUSP11, DUSP14, DUSP22, DUSP6, DYNC1LI1, EAPP, ECHDC1, ECT2, EDEM3, EDN1, EFNA1, EHF, EHMT1, EIF2B5, ELF2, ELF3, ELOA, ELOF1, EMP2, EPB41L4A, EPHX1, ERBB2, ERICH3, ERRFI1,
ESYT1, ETFA, ETV5, EVL, EXPH5, EXT2, EXTL3, EZH1, FAM13C, FAM174B, FAM186A, FAXDC2, FBXO32, FBXO47, FBXW2, FCHO2, FEM1B, FGD5, FGFBP3, FN1, FNBP1, FOXA1, FOXE3, FRAT1, FRAT2,
FSBP, GAB1, GADD45B, GALNT4, GAPVD1, GARNL3, GCNT2, GDF6, GEM, GET4, GFM2, GJA10, GJA5, GLI3, GLRA2, GLUD1, GLUD2, GLYATL3, GNAI1, GNAT3, GOT2, GP5, GPR143, GPRC5A, GPRIN2,
GRB7, GRHL2, GSE1, GSTA1, GSTA2, GSTA3, GSTA5, GSTM1, GSTM5, GSTP1, HACD1, HBP1, HDAC9, HEBP2, HEG1, HERC6, HES1, HIBADH, HID1, HILPDA, HMCN1, HNRNPM, HOOK3, HOXA1, HPSE2,
HSD17B2, HSPA4, IDH2, IDO1, IGF1, IL1R1, IL31RA, ILDR1, INTS1, IRF2BPL, JADE2, JDP2, JPH1, JPH2, JPT2, KCND3, KCNK2, KCTD3, KDM3A, KDR, KIAA0408, KIF13B, KL, KLF4, KLF6,
KLHDC2, KLHL18, KLHL2, KLHL38, KLK13, KMO, KPNA4, KRT39, KRT4, KRT7, KRT8, KRTAP3-1, KYNU, LAMC1, LAMP3, LARP1, LARP4, LCOR, LDLRAP1, LEAP2, LFNG, LGALS8, LIMCH1, LIN52, LITAF,
LNPEP, LONP2, LRRC4C, LRRC9, LRRIQ1, LSR, LTA4H, LURAP1L, LUZP2, LYRM9, MACROD1, MAFK, MALAT1, MALSU1, MAML3, MAP1LC3B, MAP1LC3B2, MAP6D1, MAPKAPK2, MB, MBTPS1, MCCC2, MCIDAS, MDM2, ME3,
MECOM, MED13L, MED23, MED9, MEF2D, MEGF10, MESP1, MGP, MIPOL1, MIR135A2, MMD, MOCS1, MORN3, MPHOSPH6, MRC2, MREG, MRPS18A, MS4A7, MTERF4, MUSK, MYBPC1, MYO5C, MYOF, NAALAD2, NAALADL2,
NABP1, NANS, NARS2, NCEH1, NDRG1, NDUFB9, NEK7, NFRKB, NFYA, NHSL3, NINJ1, NOP14, NOX4, NPY, NR1H3, NR3C1, NRON, NSD3, OACYLP, OC90, OR1M1, OR2F1, OR2F2, OR5C1, OR9I1,
OSGIN2, OVOL2, P2RX4, PACSIN3, PAFAH1B2, PAK2, PAK4, PANK3, PAPSS2, PARD6B, PAWR, PBX1, PCDH1, PCDH17, PCMTD1, PDE5A, PDGFB, PDHX, PER1, PER2, PEX26, PGF, PGS1, PHF20, PIGY,
PIK3AP1, PIK3IP1, PIM1, PIP, PITRM1, PKD1L1, PKIA, PLA2G1B, PLA2G3, PLCE1, PLEKHA8, PLEKHA8P1, PLEKHF1, PLEKHF2, PLEKHH2, PLEKHM3, PLXNA2, PNMA1, PNPLA7, POC1B-GALNT4, PON3, POU3F2, PPARA, PPARG, PPARGC1B,
PPDPF, PPP1R14D, PPP1R15B, PPP2R2A, PPP2R5E, PPP4R3A, PRDM7, PRDM9, PREP, PREX1, PRICKLE1, PRPS1, PRSS41, PSRC1, PTGFRN, PTP4A2, PTPN21, PTPRC, PXDC1, PXYLP1, PYGB, QSOX1, RAB11A, RAB18, RAB36,
RAB5C, RAD23B, RAD51B, RADIL, RAG2, RALGAPA2, RAPGEF5, RAPGEF6, RASEF, RASSF3, RBFOX2, RERE, RERG, REXO2, RFESD, RFTN2, RGMB, RGS22, RGS7, RHAG, RHOB, RHOH, RILPL2, RIN2, RIOX2,
RNASE2, RNASE3, RNF114, RNF145, RNF213, RPLP1, RUNX1, S100A1, S100G, SACK1A, SATB1, SAXO2, SC5D, SCARB1, SCGB3A1, SCIMP, SCN11A, SCNN1B, SCYL3, SEL1L, SELENBP1, SELENOP, SEMA3C, SEMA4B, SERINC4,
SERPINA2, SERPINA6, SERPINF1, SERPINI1, SFI1, SFRP2, SGMS1, SH2D6, SH3PXD2B, SH3RF2, SIAH1, SIDT1, SIK3, SIM1, SLC15A3, SLC1A2, SLC1A7, SLC25A25, SLC26A7, SLC2A2, SLC2A9, SLC36A2, SLC37A2, SLC40A1, SLC44A1,
SLC45A3, SLC45A4, SLC75A1, SLC7A11, SLC9A7, SMAD7, SMARCA1, SMARCE1, SMPD3, SMTN, SMYD2, SNRK, SNRPB, SNRPE, SORL1, SOWAHC, SPAM1, SPARCL1, SPATA2, SPATA20, SPATA9, SPDEF, SPINK1, SPINK14, SPINT1,
SPTLC2, SRGAP1, ST3GAL1, ST6GAL1, ST6GALNAC2, STARD13, STAT5A, STPG1, SURF4, SVOP, SYBU, SYCP2, SYNPO, SZRD1, TACR1, TAGLN2, TARBP1, TAS2R16, TBC1D9, TBL1X, TBL1Y, TCL1B, TCP11, TDP1, TDRD5,
TEKT3, TEX36, TGIF1, TGM4, THSD7A, TLE1, TLE3, TM4SF1, TM9SF3, TMEM106B, TMEM135, TMEM150C, TMEM167A, TMEM205, TMEM252, TMEM267, TMEM268, TMEM45B, TMEM87A, TMEM94, TMPRSS4, TMSB4X, TMTC2, TMTC4, TNFAIP1,
TNFSF10, TNFSF8, TNRC18, TNS3, TOR1AIP2, TPD52, TPH2, TRAK1, TRAM2, TRERF1, TRIB1, TRIM25, TRIM44, TRIM67, TRIT1, TRMT61A, TRPS1, TRPV4, TSKU, TSPAN4, TTC33, TTC6, TXNIP, UBALD2, UBC,
UBE2T, UBP1, UCK1, UMODL1, VDAC1, VEZF1, VEZT, VGLL4, VPS37C, VWA8, WDR26, WDR53, WDR75, WFDC3, WNK1, WWOX, XBP1, YAP1, YIPF4, YLPM1, ZBTB40, ZBTB42, ZC2HC1A, ZDHHC16, ZDHHC3,
ZDHHC7, ZER1, ZFP36L1, ZFP62, ZMIZ1, ZNF274, ZNF282, ZNF365, ZNF385A, ZNF469, ZNF750, ZWILCH

Set: ENCODE top 2000 Foxa1 binding sites ranked by peak score
